# Polydatin

Organism: Homo sapiens
Source: DSigDB
Evidence: ChEMBL activity

Targets (1):
- POLB (DNA polymerase beta): Potency 19952.6 nM
